Organism: Homo sapiens
Source: miRecords validated targets

Validated targets (1):
- TRŒ≤1: PMID 21149577

microRNA: mmu-miR-27a
